# Progesterone

Organism: Homo sapiens
Source: Enrichr library IDG Drug Targets 2022
Set type: protein targets of a drug or compound
Resource: https://drugcentral.org/

Genes (22):
- SHBG (sex hormone binding globulin)
- CATSPER1 (cation channel sperm associated 1)
- CATSPER2 (cation channel sperm associated 2)
- SRD5A1 (steroid 5 alpha-reductase 1)
- SERPINA6 (serpin family A member 6)
- FABP2 (fatty acid binding protein 2)
- NR3C1 (nuclear receptor subfamily 3 group C member 1)
- NR3C2 (nuclear receptor subfamily 3 group C member 2)
- SLC28A1 (solute carrier family 28 member 1)
- TRPC5 (transient receptor potential cation channel subfamily C member 5)
- ABCB1 (ATP binding cassette subfamily B member 1)
- SRD5A2 (steroid 5 alpha-reductase 2)
- SIGMAR1 (sigma receptor chaperone 1)
- P2RX3 (purinergic receptor P2X 3)
- ESR2 (estrogen receptor 2)
- FABP1 (fatty acid binding protein 1)
- CATSPER4 (cation channel sperm associated 4)
- SOAT1 (sterol O-acyltransferase 1)
- ESR1 (estrogen receptor 1)
- PGR (progesterone receptor)
- AR (androgen receptor)
- CATSPER3 (cation channel sperm associated 3)
